Organism: Canis lupus familiaris
Source: Gene Ontology annotations
Aspect: biological process
Evidence codes: IEA electronic annotation

Genes annotated directly: involved in, IEA (4):
- CSRP3 (cysteine and glycine rich protein 3)
- CTF1 (cardiotrophin 1)
- HTR2B (5-hydroxytryptamine receptor 2B)
- TTN (titin)

Further genes annotated to more specific terms (1):
- KLF15 (KLF transcription factor 15)

GO term: cardiac muscle hypertrophy
The enlargement or overgrowth of all or part of the heart muscle due to an increase in size of cardiac muscle cells without cell division.
Identifier: GO:0003300
Parent terms: is a striated muscle hypertrophy
Child terms with annotated genes: cardiac muscle hypertrophy in response to stress (1)
